microRNA set: PGGT1B
Species: Homo sapiens
Database: miEAA, miRTarBase mature

microRNAs (27):
- hsa-miR-591
- hsa-miR-4802-3p
- hsa-miR-1276
- hsa-miR-30b-5p
- hsa-miR-30a-5p
- hsa-miR-582-5p
- hsa-let-7f-1-3p
- hsa-miR-30d-5p
- hsa-miR-3614-5p
- hsa-let-7f-2-3p
- hsa-miR-30e-5p
- hsa-miR-582-3p
- hsa-miR-1185-2-3p
- hsa-miR-124-3p
- hsa-miR-30c-5p
- hsa-miR-3616-5p
- hsa-miR-573
- hsa-miR-4795-5p
- hsa-miR-4789-5p
- hsa-miR-98-3p
- hsa-let-7b-3p
- hsa-let-7a-3p
- hsa-miR-4282
- hsa-miR-1185-1-3p
- hsa-miR-942-3p
- hsa-miR-487b-5p
- hsa-miR-487a-5p
